# MAFK (MAF bZIP transcription factor K)

Organism: Homo sapiens
Source: ChEA3 tissue library, osteoblast
Content: genes co-expressed with the factor in samples of this tissue

Co-expressed genes (300):
TP53INP2 TSEN2P1 RP11-322L17.1 AC009945.4 TMEM202 VCX HMGB1P28 RBBP8NL GXYLT1P2 TRIM41 BCL2L2 CLVS1 OR10AH1P AC008069.2 AC026150.6 ZNRF4 BCL2L15 YBX1P9 ATP4A ELOCP33 APOC2 FBXW4 NOS2P3 NEU2 AKAP8P1
RP11-809N15.3 RP11-804M7.1 CD300LG PGLYRP2 PLA2G4F CATSPERG MS4A4E AC079753.4 KRT33A PNPLA1 RP11-529J17.3 KLK10 CA15P2 ZBTB47 SYT5 DEFB132 WFDC8 RP11-361A23.3 TRBV6-8 TCAM1P SDR42E2 SRCIN1 VPREB1 STRC BP-2168N6.1
RPL7L1P7 NLRP13 AC017081.2 KRT18P40 SLC29A4P2 KIF1C SVOP PTPRZ1 RBM22P5 CD22 PIGL KCNN2 BEND2 PCSK5 ECM1P1 AC004824.1 AC004824.2 KIR2DL4 IQANK1 ADRA1A LRRK1 AQP12B RP13-279N23.2 AC009474.1 RNASE10
INGX PITPNM3 SFI1 NDP MUC4 HRG RP11-69A21.2 CDK5P1 ARHGAP8 RPL5P7 AGXT KCNC2 FGD2 RASGRP3 DNAH9 KLK3 CTD-3088G3.8 MTND4P8 FGF22 ONECUT1 AC156455.2 SGSM1 PPP1R26P4 UBQLN3 RP11-8P13.1
KRTAP19-2 RP11-185O21.1 RP11-96J19.4 RP11-983G14.5 SSX8P GOLGA6L2 ACTL7B RP11-62G11.1 IL9RP2 KRTAP10-1 OR51G1 ADGRF2P TBC1D30 SLC36A2 OR7E41P OR8B2 RP11-560A7.1 RP11-822E23.5 AL353898.1 FFAR3 OR2Y1 RP11-536C10.14 CNN2P3 KRTAP12-1 TMPRSS3
RP11-144G6.13 EPHA10 SAMD4A HERC2P5 AC068042.1 FAM166AP5 IFNWP15 IGHV3-73 KLF3P2 KRTAP10-10 NANOGP2 NDUFB9P3 OR10H1 OR4L1 OR8A2P RP11-453O22.1 RP11-521P1.1 RP4-614C10.5 ZFYVE9P1 CH17-53B9.4 SCGB3A2 ITGAL CD3D SLC4A5 OR7E25P
VN2R3P ROCK1P1 MUC22 PRR20C RP11-223J15.2 OTOP3 AC009299.4 NLRP12 RP11-331G2.6 DOCK8 HERC2P8 AC010518.3 AC011515.2 AC012497.2 AC092646.1 AC103563.7 AC114755.2 AC144838.3 ACTR3BP3 ADAM6 AP000351.4 AP000563.2 AP000641.1 ATP5MC1P1 BTF3P15
C1QL1P1 CEACAMP3 CMB9-14B22.1 CNOT7P2 CTB-31C7.3 CTD-2014N11.2 ELK2AP FABP3P2 FAM166AP7 FCF1P6 FGFR3P5 FOXR2 FTH1P14 GEMIN8P2 GP9 HIGD1AP10 HMGB3P19 IFNL2 IGHV3-13 IGHV3-33-2 IGHV3-53 IGHV4-4 IGHV4-61 IGHVII-1-1 IGHVII-33-1
IGHVIII-25-1 IGHVIII-67-3 IGKV1D-32 IGKV1OR2-118 IGKV2-30 IGLV1-40 IGLV7-43 KB-288A10.17 KRTAP3-4P MED15P3 MTCO2P29 NEFMP1 NPBWR2 OR11K2P OR2H1 OR2L8 OR51A9P OR5AN1 OR6M3P OR8H1 PTCD2P1 RP1-215K18.4 RP1-276J11.3 RP11-101E19.8 RP11-1109M24.15
RP11-1118M6.2 RP11-124D2.1 RP11-1325J9.1 RP11-137P24.5 RP11-159H10.4 RP11-168J5.2 RP11-1E11.2 RP11-218E15.1 RP11-245G13.1 RP11-323C15.1 RP11-323K10.1 RP11-344N17.9 RP11-359P18.1 RP11-419M24.2 RP11-444K7.8 RP11-517A5.6 RP11-520P18.1 RP11-561G1.3 RP11-684B20.1 RP11-702L6.1 RP11-726G23.12 RP11-747H7.1 RP11-863N1.4 RP13-313G19.2 RP13-526J3.1
RP4-655C5.7 RP5-965K10.3 RP6-166C19.14 RPL39P31 SIGLEC21P SIGLEC27P SNX19P1 SPRR3 SYCN TAS2R16 TRAJ36 TRBV16 TRBV4-1 URAD XXBAC-BPG637J10.3 ABC7-481722F1.1 ABC9-43961700F1.1 AC000111.4 AC004006.2 AC005034.2 AC005255.6 AC005626.3 AC007136.1 AC007568.1 AC009965.1
AC010095.6 AC011233.2 AC011513.3 AC016561.1 AC018693.5 AC068831.12 AC073143.1 AC073464.6 AC078899.4 AC078974.2 AC079776.6 AC087499.9 AC090955.5 AC092570.1 AC093698.4 AC104306.4 AC104389.32 AC104698.2 AC104843.4 AC105443.2 AC113618.2 AC114973.1 AC117947.1 AC130464.1 AC134915.1
